# CUGGGCA

Organism: Gallus gallus
Source: miEAA, miRBase Seed family mature

microRNAs (1):
- gga-miR-6563-3p
